endometrial carcinoma
Mus musculus, Rat Genome Database disease ontology annotations

A endometrial cancer that is located in the tissue lining the uterus.

Identifier: DOID:2871
Synonyms: carcinoma of endometrium; carcinoma of the endometrium; endometrial carcinomas; endometrioid carcinoma of female reproductive system; endometrium carcinoma; endometrium carcinomas
Parent terms: is a endometrial cancer; is a carcinoma
Child terms with annotated genes: uterine corpus endometrial carcinoma (8023); Endometrioid Carcinomas (58)
Further genes annotated only to more specific terms: 8009
Evidence codes: IMP mutant phenotype; ISO sequence orthology

Genes annotated directly (63):
- Aurkb (aurora kinase B): disease progression, ISO PMID:16311121
- Ncoa1 (nuclear receptor coactivator 1): ISO PMID:14751175
- Pik3r1 (phosphoinositide-3-kinase regulatory subunit 1): ISO PMID:23636398
- Pole (polymerase (DNA directed), epsilon): ISO PMID:23528559
- Cd82 (CD82 antigen): disease progression, ISO PMID:12684410
- Jun (Jun proto-oncogene, AP-1 transcription factor subunit): disease progression, ISO PMID:15800680
- Aurka (aurora kinase A): ISO PMID:16311121
- Egfr (epidermal growth factor receptor): ISO from ClinVar PMID:28492532
- Chek2 (checkpoint kinase 2): ISO from ClinVar PMID:10617473
- Mapk3 (mitogen-activated protein kinase 3): ISO PMID:29081408 | severity, ISO PMID:22459351
- Ptgs1 (prostaglandin-endoperoxide synthase 1): disease progression, ISO PMID:18416056
- Ccnb1 (cyclin B1): ISO PMID:17483252
- Ptk2 (PTK2 protein tyrosine kinase 2): severity, ISO PMID:15536334
- Stk11 (serine/threonine kinase 11): ISO from ClinVar PMID:25741868
- Trp53 (transformation related protein 53): ISO from ClinVar PMID:10761705; ISO PMID:26353976 | severity, ISO PMID:18431720
- Fgf7 (fibroblast growth factor 7): ISO PMID:9070494
- Mapk1 (mitogen-activated protein kinase 1): ISO PMID:29081408 | severity, ISO PMID:22459351
- Pms2 (PMS1 homolog2, mismatch repair system component): ISO from ClinVar PMID:16199547
- Tff1 (trefoil factor 1): disease progression, ISO PMID:9221798
- Wnt5a (WNT family member 5A): ISO PMID:9099960
- Wnt2 (WNT family member 2): ISO PMID:9099960
- Mmp9 (matrix metallopeptidase 9): disease progression, ISO PMID:12487935
- Palb2 (partner and localizer of BRCA2): ISO from ClinVar PMID:17200668
- Sfn (stratifin): ISO PMID:16271083
- Runx3 (runt related transcription factor 3): ISO PMID:18572225
- Sparc (secreted acidic cysteine rich glycoprotein): ISO PMID:17487382
- Arid1a (AT-rich interaction domain 1A): ISO from ClinVar
- Wnt4 (WNT family member 4): ISO PMID:9099960
- Bsg (basigin): disease progression, ISO PMID:17342307
- H19 (H19, imprinted maternally expressed transcript): severity, ISO PMID:15228427
- Prkca (protein kinase C, alpha): ISO PMID:11371124
- Ncor2 (nuclear receptor co-repressor 2): ISO PMID:14751175
- Timp4 (tissue inhibitor of metalloproteinase 4): disease progression, ISO PMID:12798711
- Msh3 (mutS homolog 3): ISO from ClinVar PMID:11470537; ISO PMID:8782829
- Kras (Kras proto-oncogene, GTPase): ISO from ClinVar PMID:16474405
- Timp1 (tissue inhibitor of metalloproteinase 1): disease progression, ISO PMID:12487935
- Mir152 (microRNA 152): ISO PMID:21327300
- Cdh1 (cadherin 1): ISO from ClinVar PMID:11747475
- Grb2 (growth factor receptor bound protein 2): severity, ISO PMID:22459351
- Msh6 (mutS homolog 6): ISO from ClinVar PMID:10471527; ISO from ClinVar PMID:38714106
- Scn5a (sodium channel, voltage-gated, type V, alpha): ISO from ClinVar PMID:19606473
- Smad4 (SMAD family member 4): ISO PMID:10331746 | severity, ISO PMID:15385128
- Mlh3 (mutL homolog 3): ISO from ClinVar PMID:25741868
- Rassf1 (Ras association (RalGDS/AF-6) domain family member 1): ISO PMID:18469797
- Tes (testin LIM domain protein): exacerbates, ISO PMID:24929083 | severity, ISO PMID:24929083
- Hras (Hras proto-oncogene, GTPase): disease progression, ISO PMID:8960147; ISO PMID:9641239
- Hdac3 (histone deacetylase 3): disease progression, ISO PMID:18714364
- Atm (ataxia telangiectasia mutated): ISO from ClinVar PMID:10397742
- Pten (phosphatase and tensin homolog): ISO from ClinVar PMID:10866302
- Gnb1 (guanine nucleotide binding protein (G protein), beta 1): ISO from ClinVar PMID:25741868
- Gsk3b (glycogen synthase kinase 3 beta): severity, ISO PMID:27050373
- Cdh13 (cadherin 13): disease progression, ISO PMID:18519763
- Timp2 (tissue inhibitor of metalloproteinase 2): disease progression, ISO PMID:17009991
- Mlh1 (mutL homolog 1): ISO from ClinVar PMID:10323887
- Nos3 (nitric oxide synthase 3, endothelial cell): disease progression, ISO PMID:9276029
- Brca2 (breast cancer 2, early onset): ISO from ClinVar PMID:11920643
- Wnt3 (WNT family member 3): ISO PMID:9099960
- Kiss1 (KiSS-1 metastasis-suppressor): disease progression, ISO PMID:15949424
- Apc (APC, WNT signaling pathway regulator): IMP PMID:21363919 | onset, ISO PMID:19900189
- Braf (B-Raf proto-oncogene, serine/threonine kinase): ISO PMID:16144912; ISO from ClinVar PMID:28492532
- Erap1 (endoplasmic reticulum aminopeptidase 1): disease progression, ISO PMID:15741767
- Msh2 (mutS homolog 2): ISO from ClinVar PMID:10612827
- Mmp8 (matrix metallopeptidase 8): ISO PMID:10502722
